Organism: Mus musculus
Source: miEAA, miRTarBase mature

microRNAs (5):
mmu-miR-342-3p mmu-miR-494-3p mmu-miR-377-3p mmu-miR-706 mmu-miR-325-3p

microRNA set: Ephx3
